GO term: L-xylulose reductase (NADPH) activity
Species: Canis lupus familiaris
Database: Gene Ontology annotations
Description: Catalysis of the reaction: NADP+ + xylitol = L-xylulose + H+ + NADPH.
Identifier: GO:0050038
Parent terms: is a oxidoreductase activity, acting on the CH-OH group of donors, NAD or NADP as acceptor
Aspect: molecular function
Evidence codes: IBA biological aspect of ancestor; IEA electronic annotation

Genes annotated directly (2):
- CBR2 (carbonyl reductase 2): enables, IBA; IEA
- DCXR (dicarbonyl and L-xylulose reductase): enables, IEA; IBA
